Gene list: Non-Small Cell Lung Carcinoma
Species: Homo sapiens
Database: Enrichr library DisGeNET
Set type: genes associated with a disease
Resource: https://www.disgenet.org

Genes (2242):
DELEC1 ABCA1 ABCA3 ABCA4 ABCB1 ABCB9 ABCC1 ABCC10 ABCC2 ABCC3 ABCC4 ABCC5 ABCG1 ABCG2 ABCG4 ABL1 ACE ACHE ACKR3 ACLY ACOT11 ACTB ACTN4 ACY1 ADA2
ADAM12 ADAM17 ADAM28 ADAM9 ADAMTS1 ADAMTS5 ADAMTS8 ADARB1 ADH1A ADIPOQ AFAP1 AFAP1-AS1 AGAP2-AS1 AGER AGO2 AGR2 AHR AHSA1 AIM2 AIMP2 AKAP4 AKR1B10 AKR1C1 AKR1C2 AKR1C3
AKT1 AKT1S1 AKT2 AKT3 ALB ALCAM ALDH1A1 ALDH1A2 ALDH1A3 ALDH1B1 ALDH3A1 ALG1 ALK ALKBH3 ALOX15 ALOX15B ALPK2 AMACR AMELX AMFR ANGPT1 ANGPT2 ANIB1 ANKRD36B ANKRD6
ANLN ANPEP ANXA2 APAF1 APC APEX1 API5 APIP APLN APOBEC3B APP APRT AQP1 AQP3 AQP4 AQP5 AR ARAF ARAP2 AREG ARG1 ARHGAP1 ARHGAP24 ARHGAP5 ARHGEF2
ARHGEF7 ARID2 ARMC8 ARMCX3 ARNT2 ARRB1 ARSF ARTN ASAP3 ASCC1 ASCL1 ATD ATF1 ATF2 ATF3 ATF4 ATG16L1 ATG7 ATM ATN1 ATP12A ATP6AP1 ATP7A ATP8A1 ATR
ATRAID ATRNL1 ATRX AURKA AURKB AVEN AVP AXIN2 AXL AZIN2 B2M B3GALNT1 BAD BAG1 BAG6 BAGE BAK1 BAP1 BARD1 BAX BCAR1 BCL10 BCL11A BCL2 BCL2A1
BCL2L1 BCL2L11 BCL2L2 BCL2L2-PABPN1 BCL3 BDNF BECN1 BHLHE22 BHLHE40 BICD2 BIN1 BIRC2 BIRC3 BIRC5 BIRC6 BIRC7 BLACAT1 BLID BMF BMI1 BMP1 BMP2 BMP4 BMP6 BMP7
BMX BNIP3 BOK BPI BPIFA1 BRAF BRCA1 BRCA2 BRD2 BRD4 BRD7 BRF2 BRINP1 BRMS1 BRMS1L BRS3 BSG BTBD7 BTF3P11 BTG1 BTG3 BTK BUB1 C10orf90 C20orf181
C4BPA C4BPB C5AR1 CA1 CA9 CABLES1 CACNA2D2 CADM1 CALCA CALCR CALM1 CALM2 CALM3 CALU CAMK1 CAMK2D CAP1 CARD10 CARD18 CASC2 CASP1 CASP10 CASP3 CASP7 CASP8
CASP9 CASS4 CAT CAV1 CAVIN1 CBFA2T2 CBL CBLL2 CCAT1 CCAT2 CCDC106 CCDC54 CCDC6 CCDC88A CCK CCL19 CCL2 CCL21 CCL5 CCL8 CCN2 CCN4 CCNA2 CCNB1 CCNB2
CCND1 CCND2 CCND3 CCNE1 CCNE2 CCNY CCR1 CCR6 CCR7 CCT4 CD14 CD151 CD19 CD24 CD274 CD276 CD28 CD33 CD34 CD40 CD40LG CD44 CD46 CD59 CD63
CD74 CD80 CD82 CD83 CD86 CD9 CD99 CDA CDC25A CDC25B CDC25C CDC42 CDH1 CDH13 CDH17 CDH2 CDK1 CDK2 CDK4 CDK6 CDK9 CDKN1A CDKN1B CDKN1C CDKN2A
CDKN2B CDKN2B-AS1 CDKN2C CDKN3 CDX2 CEACAM1 CEACAM3 CEACAM5 CEACAM7 CEBPA CELF1 CENPX CEP43 CERS6 CERT1 CFH CFI CFL1 CFLAR CFTR CHAMP1 CHCHD2 CHD1L CHD5 CHEK1
CHEK2 CHFR CHGA CHI3L1 CHKA CHKB CHMP4C CHODL CHPT1 CHRM3 CHRNA3 CHRNA4 CHRNB4 CIB1 CIB2 CIMIP1 CIP2A CIT CKAP4 CLDN1 CLDN18 CLDN2 CLDN6 CLDN7 CLPTM1
CLPTM1L CLU CMA1 CMKLR1 CMPK1 CMTM7 CMYA5 CNR1 COL11A1 COL11A2 COL18A1 COL4A3 COMMD1 COMMD3-BMI1 COMT COPD CORO1C COTL1 COX17 COX5A COX8A CPEB1 CPOX CREB1 CREBBP
CRIPTO CRISP2 CRK CRKL CRMP1 CRNDE CRP CRTAP CRTC2 CRYZ CSF1 CSF2 CSF3 CSK CSNK2A3 CST1 CST6 CSTA CSTF2 CT83 CTAG1A CTAG1B CTF1 CTHRC1 CTLA4
CTNNB1 CTNND1 CTNND2 CTSB CTSD CTSL CTSS CUL4A CUL4B CUL7 CUX1 CX3CR1 CXADR CXCL1 CXCL10 CXCL11 CXCL12 CXCL13 CXCL14 CXCL16 CXCL5 CXCL8 CXCL9 CXCR1 CXCR2
CXCR3 CXCR4 CXCR5 CXCR6 CYB561D2 CYGB CYLD CYP17A1 CYP19A1 CYP1A1 CYP1B1 CYP24A1 CYP27B1 CYP2A13 CYP2A6 CYP2B6 CYP2C19 CYP2D6 CYP2E1 CYP3A4 CYP3A5 CYP3A51P CYTIP CYTOR DAB1
DACH1 DAND5 DAP DAPK1 DAPK2 DAPK3 DBN1 DCC DCK DCN DCR DCTN4 DCTN6 DCUN1D1 DDB1 DDB2 DDH2 DDIT3 DDIT4 DDR1 DDR2 DDT DDX17 DDX3X DDX5
DENND2D DENR DERL1 DHCR24 DHDDS DHDH DHFR DICER1 DISP1 DKK1 DKK3 DLC1 DLD DLEC1 DLEU2 DLK1 DLL3 DLL4 DLX5 DMBT1 DMP1 DMTF1 DNAH8 DNAJB1 DNAJB4
DNM1L DNM1P50 DNMT1 DNMT3A DNMT3B DOCK3 DOK4 DPP10 DPP4 DPYD DPYSL2 DRD2 DRD4 DROSHA DSG2 DSG3 DSP DUS2 DUSP1 DUSP3 DUSP4 DUSP6 DUXAP8 DVL1 DVL1P1
DVL3 DYNLL1 DYNLRB1 DYRK1B E2F1 E2F6 ECSCR ECT2 EDARADD EDNRB EEF1B2P2 EEF1E1 EFEMP1 EFNA1 EFNB3 EGF EGFR EGLN2 EGLN3 EGR1 EGR3 EI24 EIF2AK2 EIF2S1 EIF2S2
EIF2S3 EIF3A EIF3E EIF3H EIF3J EIF4A1 EIF4A2 EIF4E EIF4E2 EIF4EBP1 EIF5A EIF5A2 ELANE ELAVL2 ELF3 ELK1 ELP2 EMD EML4 EMP1 EMP3 ENO1 ENO2 EP300 EPAS1
EPB41L3 EPCAM EPHA2 EPHB2 EPHB3 EPHB6 EPO EPOR EPS15 ERBB2 ERBB3 ERBB4 ERCC1 ERCC2 ERCC4 ERCC5 EREG ERGIC3 ERRFI1 ERVK-10 ERVK-18 ERVK-21 ERVK-24 ERVK-25 ERVK-7
ERVK-8 ERVK-9 ESD ESM1 ESPL1 ESR1 ESR2 ESYT1 ETS1 ETS2 ETV4 ETV5 EVA1A EYA4 EZH2 EZR F11R F2R F3 FAAH FAIM2 FAP FAS FASLG FASTK
FBN2 FBP1 FBRS FBXO8 FBXW4 FBXW5 FBXW7 FCGBP FCGR3A FCGR3B FDPS FEN1 FER FEZF1-AS1 FEZF2 FGF13 FGF2 FGF9 FGFR1 FGFR2 FGFR3 FGFR4 FHIT FLOT1 FLOT2
FLT1 FLT4 FLVCR1 FN1 FOLH1 FOLR1 FOS FOSB FOSL1 FOXA1 FOXA2 FOXC1 FOXC2 FOXK2 FOXM1 FOXO1 FOXO3 FOXP3 FOXP4 FOXQ1 FRA16D FRAT1 FRMD3 FRS2 FRS3
FSCN1 FSTL1 FURIN FUS FUT4 FUT8 FUZ FXR1 FZD1 FZD5 FZD9 G0S2 GABPA GADD45A GADL1 GALNT14 GAPDH GAS5 GATA2 GATA3 GATA4 GCLC GDE1 GDF10 GDF15
GDF5 GDNF GEMIN2 GFRA3 GGT1 GGT2P GGTLC3 GGTLC4P GGTLC5P GHRH GHSR GIPR GJA1 GJB2 GLDC GLI1 GLI2 GLI3 GLRA1 GLS GML GNA12 GNA15 GNAS GOLPH3
GORASP1 GPC5 GPER1 GPR135 GPR55 GPR65 GPRC5A GRAP2 GRIA3 GRIN2B GRIP1 GRN GRP GRPR GSK3B GSN GSPT1 GSTK1 GSTM1 GSTM2 GSTP1 GSTT1 GSTT2 GTF2H1 GZMA
H2AX H2AZ1 H3P12 H4C1 H4C11 H4C12 H4C13 H4C14 H4C15 H4C16 H4C2 H4C3 H4C4 H4C5 H4C6 H4C8 H4C9 HAGLR HAVCR2 HBE1 HBP1 HDAC1 HDAC3 HDAC4 HDAC5
HDAC6 HDAC8 HDAC9 HDGF HEATR6 HELLS HEPACAM HERC5 HES1 HGF HHAT HIF1A HIP1 HK1 HK2 HLA-A HLA-B HLA-C HLA-DRA HMGA1 HMGA2 HMGB1 HMGB3 HMGB4 HMMR
HMOX1 HNF4A HNRNPA1 HNRNPA1P10 HNRNPA2B1 HNRNPAB HNRNPC HNRNPD HNRNPDL HOPX HORMAD2 HOTAIR HOXA11 HOXA11-AS HOXA5 HOXA9 HOXB7 HOXB9 HPGD HPGDS HPSE HRAS HRH4 HS3ST2 HSD17B1
HSF1 HSP90AA1 HSPA1A HSPA1B HSPA2 HSPA4 HSPA5 HSPA9 HSPB1 HSPB2 HSPB3 HTATIP2 HTC2 HYAL1 IBSP ICAM1 ID1 IDH1 IDH2 IFI27 IFN1@ IFNA1 IFNA13 IFNA17 IFNA2
IFNB1 IFNG IFNL1 IFRD1 IGF1 IGF1R IGF2 IGF2R IGFBP1 IGFBP2 IGFBP3 IGFBP4 IGFBP6 IGFBP7 IGKC IKBKB IKBKE IL10 IL11 IL12RB2 IL17A IL17B IL17D IL1A IL1B
IL1RN IL20 IL20RA IL20RB IL22 IL23A IL23R IL24 IL27 IL2RA IL37 IL4 IL6 IL6R IL7 ILK ILRUN ING1 ING2 ING4 INHBA INHBC INO80 INSM1 INSR
INTS6 INVS IREB2 IRF1 IRF3 IRF4 IRS1 ISG15 ISG20 ITGA11 ITGA2 ITGA5 ITGAE ITGAM ITGAV ITGB1 ITGB3 ITGB4 ITGBL1 ITIH5 ITK JAG1 JAK1 JAK2 JAK3
JAM3 JMJD6 JUN JUNB JUND KAT5 KAT8 KCNA5 KCNH4 KCNH8 KCNJ3 KCNN4 KCNQ1 KCTD20 KDM1A KDM2A KDM4A KDM5A KDM5B KDM6B KDR KEAP1 KHDRBS1 KHSRP KIDINS220
KIF14 KIF22 KIF4A KIF5B KISS1 KISS1R KIT KITLG KLC2 KLC3 KLF17 KLF2 KLF4 KLF5 KLF6 KLHDC2 KLHL1 KLK10 KLK11 KLK13 KLK14 KLK8 KLRC4-KLRK1 KLRK1 KMT2A
KMT2B KMT2D KMT5A KNG1 KPNA2 KRAS KRT17 KRT18 KRT19 KRT5 KRT6B KRT7 KRT8 KRT81 KSR1 L1CAM LAG3 LAMC2 LAMP1 LAMTOR1 LAMTOR5 LAPTM4B LASP1 LAT LATS1
LATS2 LCK LDHC LEMD3 LEP LEPQTL1 LEPR LETM1 LGALS1 LGALS3 LGALS9 LHX2 LIG4 LILRB1 LILRB2 LIMK1 LIN28A LIN28B LINC00328 LINC00342 LINC00673 LINC00963 LINC01194 LINC01852 LIPC
LMLN LMO3 LMO4 LOC107987471 LONP1 LOX LPIN3 LPL LRP1 LTF LY6K LYPD3 LYPD5 MACC1 MAD2L1 MAFK MAGEA1 MAGEA3 MAGEA4 MAGEC1 MAGEC2 MAGED1 MAGED4 MAGED4B MALAT1
MAOB MAP1LC3B MAP2K1 MAP2K2 MAP2K3 MAP2K4 MAP2K6 MAP2K7 MAP3K10 MAP4K3 MAPK1 MAPK11 MAPK14 MAPK3 MAPK8 MAPKAPK2 MAPRE1 MARCKSL1 MARS1 MASTL MB MBD2 MBD3 MBD4 MBL2
MCAT MCC MCL1 MCM2 MCM4 MCM7 MCPH1 MCRS1 MCTS1 MDK MDM2 MDM4 ME2 MECOM MECP2 MED1 MED12 MED19 MED23 MEF2D MEG3 MEN1 MEOX2 MERTK MET
MFAP1 MFSD2A MGA MGMT MIAT MICA MICB MIF MIIP MINDY3 MIR100 MIR106A MIR106B MIR107 MIR10A MIR10B MIR122 MIR1238 MIR1244-1 MIR1246 MIR1253 MIR1258 MIR125A MIR126 MIR128-2
MIR1290 MIR1297 MIR130A MIR130B MIR132 MIR133B MIR134 MIR135B MIR136 MIR137 MIR139 MIR140 MIR141 MIR142 MIR143 MIR144 MIR145 MIR146A MIR146B MIR148A MIR149 MIR150 MIR152 MIR155 MIR15A
MIR15B MIR17 MIR17HG MIR181C MIR182 MIR183 MIR184 MIR185 MIR186 MIR187 MIR191 MIR192 MIR193A MIR193B MIR195 MIR196A1 MIR197 MIR198 MIR199B MIR200B MIR200C MIR202 MIR203A MIR204 MIR205
MIR206 MIR20A MIR21 MIR210 MIR212 MIR214 MIR216A MIR216B MIR219A1 MIR221 MIR222 MIR223 MIR224 MIR23A MIR23B MIR25 MIR26A1 MIR27A MIR27B MIR29A MIR29B1 MIR29B2 MIR29C MIR30A MIR30B
MIR30C1 MIR30C2 MIR30D MIR30E MIR31 MIR3127 MIR3163 MIR32 MIR320A MIR326 MIR328 MIR330 MIR335 MIR337 MIR339 MIR33A MIR342 MIR346 MIR34A MIR34B MIR34C MIR361 MIR3619 MIR367 MIR369
MIR374A MIR375 MIR378A MIR379 MIR381 MIR384 MIR410 MIR424 MIR429 MIR4293 MIR449A MIR449C MIR4500 MIR451A MIR452 MIR486-1 MIR489 MIR493 MIR494 MIR495 MIR497 MIR499A MIR502 MIR503 MIR504
MIR509-1 MIR520E MIR522 MIR526B MIR541 MIR542 MIR548L MIR574 MIR575 MIR576 MIR585 MIR590 MIR599 MIR613 MIR616 MIR625 MIR630 MIR638 MIR660 MIR661 MIR663A MIR675 MIR708 MIR761 MIR770
MIR9-3 MIR92B MIR93 MIR944 MIR95 MIR96 MIR98 MIR99A MIRLET7B MIRLET7C MIRLET7E MIRLET7G MKI67 MKS1 MLH1 MMD MME MMP1 MMP11 MMP12 MMP14 MMP15 MMP19 MMP2 MMP26
MMP3 MMP7 MMP9 MMS19 MMUT MOB1A MOB4 MOK MOS MOV10L1 MPG MPO MPST MRC1 MRM2 MRPL28 MRPL41 MRPL58 MS4A1 MSH2 MSH3 MSH6 MSI1 MSLN MSMB
MST1 MST1R MSTO1 MT-CO1 MT-CO2 MT-ND2 MT1A MT1B MT1E MT1F MT1G MT1H MT1IP MT1JP MT1L MT1M MT1X MT3 MT4 MTA1 MTA2 MTA3 MTAP MTDH MTHFD1
MTHFR MTNR1A MTOR MTR MTRR MUC1 MUC2 MUC4 MUC5AC MUC5B MUL1 MUS81 MUTYH MVP MXI1 MXRA5 MYB MYBL2 MYC MYCL MYCN MYDGF MYH9 MYL9 MYLK
MYO10 NAIF1 NAMPT NANOS1 NANOS3 NAT2 NBN NCAM1 NCOA2 NCOA3 NCOA4 NDC1 NDC80 NDRG1 NEBL NECTIN4 NEDD4 NEDD4L NEDD9 NEIL1 NEK2 NEK4 NEMF NES NEU1
NEURL1 NEUROD1 NFE2 NFE2L2 NFKB1 NFKBIA NGB NHERF2 NHLH1 NKD1 NKILA NKX2-1 NKX2-8 NLK NLRP1 NLRP2 NLRP3 NMB NMBR NME1 NME1-NME2 NME2 NNAT NOS1 NOS2
NOTCH1 NOTCH2 NOTCH3 NOX4 NPM1 NPRL2 NPS NQO1 NR0B2 NR1H2 NR3C1 NR4A3 NR5A1 NRAS NRG1 NRP1 NSD1 NSD3 NT5C2 NTHL1 NTN1 NTRK1 NTRK2 NTRK3 NTS
NTSR1 NUAK1 NUCLEOLIN NUDT1 NUF2 NUP62 NUP98 NXT1 OAZ1 OBP2A OCA2 ODC1 OGG1 OLFM4 OLIG1 OPCML OPN1LW OPRK1 OPRM1 OPRPN OR2J3 ORAI3 OSMR OTUD4 OXTR
PABPN1 PAEP PAFAH1B1 PAG1 PAK1 PAK4 PAM PANDAR PAPPA PAPSS1 PARD6A PARP1 PART1 PAX5 PAX6 PAX8 PBX1 PBX2 PC PCAT1 PCBP4 PCDH20 PCK2 PCLAF PCNA
PCNA-AS1 PCSK4 PDC PDCD1 PDCD1LG2 PDCD4 PDCD6IP PDGFRA PDGFRB PDIK1L PDK1 PDLIM7 PDPK1 PDPN PDSS2 PDXK PEA15 PEBP1 PEBP4 PECAM1 PER1 PEX19 PFN2 PGAM1 PGF
PGK1 PGR PHB1 PHF20 PHGDH PHLDA2 PHLPP1 PHLPP2 PIAS1 PIAS3 PIGR PIK3CA PIK3CB PIK3CD PIK3CG PIK3R1 PIK3R2 PIK3R3 PIM1 PIN1 PINK1 PINX1 PITX2 PIWIL1 PIWIL4
PJA2 PKD1 PKLR PKM PKNOX1 PKP3 PLA2G10 PLA2G1B PLA2G2A PLA2G4A PLA2G6 PLAAT4 PLAU PLB1 PLBD1 PLCH1 PLG PLK1 PLK2 PLOD2 PLRG1 PMAIP1 PML PMS1 PNO1
POLA2 POLD1 POLDIP2 POLR1G POLR2A POMC POTEF POU2F1 POU5F1 PPARA PPARD PPARG PPIA PPIP5K1 PPM1D PPP1R11 PPP1R12C PPP1R13B PPP1R13L PPP1R2C PPP2R2A PR@ PRAME PRAP1 PRDX1
PRDX2 PRDX5 PRG1 PRIMA1 PRKAA1 PRKAA2 PRKAB1 PRKCA PRKCB PRKCD PRKCE PRKCSH PRKD1 PRKDC PRKG1 PRKN PRMT1 PRMT5 PRODH PROM1 PRPF31 PRR13 PRRT2 PRRX1 PRRX2
PRSS3 PRSS55 PRSS8 PSAT1 PSG1 PSG2 PSIP1 PSMD4 PSMD9 PSME3 PTAFR PTBP1 PTCH1 PTEN PTGDR PTGER2 PTGES PTGES3 PTGIS PTGS1 PTGS2 PTHLH PTK2 PTK2B PTK7
PTN PTP4A1 PTPA PTPN11 PTPN13 PTPN3 PTPN4 PTPN6 PTPRA PTPRD PTPRF PTRH2 PTTG1 PVT1 PXN PYCARD PYGB QPCT RAB14 RAB18 RAB37 RAB5A RABEP2 RAC1 RACGAP1
RACK1 RAD17 RAD18 RAD23B RAD51 RAD9A RAF1 RAG2 RALA RALBP1 RAP1A RAP1GDS1 RAP2B RARA RARB RASA1 RASGRF1 RASSF1 RASSF2 RASSF3 RASSF4 RASSF5 RASSF7 RB1 RBM14
RBM14-RBM4 RBM23 RBM39 RBM5 RBM7 RBMS3 RBMX RBP1 RBP2 RBPJ RCCD1 RDH10 RECK REG1A RELA REPS2 RET RFC1 RGCC RGS17 RGS6 RHEB RHO RIGI RIMS2
RIPK1 RMDN1 RMDN2 RMDN3 RNASE3 RND3 RNF111 RNF146 RNF19A RNPS1 ROBO1 ROBO3 ROBO4 ROCK1 ROMO1 ROR2 ROS1 RPE65 RPL14 RPL17 RPL19 RPL36A RPLP0 RPN2 RPS27A
RPS6 RPS6KA1 RPS6KB1 RPS6KB2 RPSA RPTOR RRAD RRM1 RRM2 RSF1 RSS RUNX2 RUNX3 RXRA RYBP S100A1 S100A11 S100A12 S100A14 S100A2 S100A4 S100A6 S100A7A S100B SAGE1
SALL4 SARNP SAT1 SATB1 SATB2 SAXO1 SBF2-AS1 SBNO1 SBNO2 SCAF11 SCGB1A1 SCGB3A1 SCLC1 SDC1 SDC4 SDHA SDHC SEA SEC14L2 SEC62 SEL1L SELE SELENOF SELENOP SELENOS
SEMA3B SEMA4B SEMA4C SEMA5A SEMA6A SEMG1 SERINC1 SERINC2 SERPINA1 SERPINB2 SERPINB3 SERPINB4 SERPINB5 SERPINE1 SERPINF1 SET SETDB1 SEZ6L SF3B1 SFRP1 SFRP2 SFRP5 SFTPA1 SFTPA2 SFTPB
SFTPC SFTPD SGK1 SGMS1 SGO1 SGSM3 SH2B1 SH3GL2 SHH SHISA3 SHMT2 SHQ1 SIAH2 SIGLEC9 SIM2 SIN3A SIPA1 SIRT1 SIRT2 SIRT3 SIRT5 SIVA1 SIX1 SKAP1-AS2 SKIL
SKP2 SLC12A2 SLC12A3 SLC12A9 SLC16A1 SLC16A7 SLC19A1 SLC1A5 SLC22A1 SLC22A3 SLC26A2 SLC28A1 SLC29A1 SLC2A1 SLC2A14 SLC2A3 SLC2A4RG SLC31A1 SLC34A2 SLC3A2 SLC46A1 SLC4A7 SLC4A9 SLC5A5 SLC67A1
SLC6A3 SLC6A8 SLC7A5 SLCO1B1 SLCO1B3 SLCO6A1 SLFN11 SLPI SMAD1 SMAD2 SMAD3 SMAD4 SMAD6 SMAD7 SMARCA1 SMARCA2 SMARCA4 SMARCD1 SMARCE1 SMN1 SMN2 SMO SMPD1 SMS SMUG1
SMYD2 SMYD5 SNAI1 SNAI2 SNCA SND1 SNHG20 SNHG7 SNIP1 SNORA3A SNORA78 SNORA80E SNORD14C SNORD14D SNORD14E SNORD15A SNORD35B SNORD66 SNORD76 SNORD78 SNX1 SOAT1 SOCS1 SOCS3 SOD1
SOD2 SOS1 SOX1 SOX17 SOX18 SOX2 SOX2-OT SOX4 SOX7 SOX9 SP1 SPA17 SPAG9 SPARC SPARCL1 SPATA2 SPEN SPHK1 SPHK2 SPINT1 SPN SPNS2 SPP1 SPRY2 SPRY4
SPRY4-IT1 SPTB SPZ1 SQSTM1 SRC SREBF2 SRF SRPK1 SRPK2 SRRM2 SRSF1 SRSF2 SRY SST SSTR2 ST13 ST8SIA2 STAT1 STAT3 STAT5A STAT5B STAT6 STC1 STEAP1 STIP1
STK11 STMN1 STMN3 STOM STS STYK1 SUB1 SULF2 SUMO1 SUV39H1 SYBU SYCE1L SYP SYT1 TAB3 TAC1 TAFAZZIN TAGLN TAM TAP1 TAPBP TAT TATDN1 TBC1D7 TBC1D9
TBK1 TBPL1 TBX21 TCF21 TCHP TDP1 TDP2 TEAD1 TEK TENT5A TERC TERF1 TERF2 TERT TET2 TFAP2B TFDP1 TFEB TFG TFIP11 TFPI2 TGFA TGFB1 TGFB2 TGFB3
TGFBI TGFBR1 TGFBR2 TGFBR3 TGIF1 TGIF2 TGM1 TGM2 THBD THBS1 THBS2 THOP1 THRA TICAM2 TIMD4 TIMELESS TIMM50 TIMM8A TIMP1 TIMP2 TIMP3 TINAGL1 TIPARP TJP1 TLR1
TLR2 TLR3 TLR4 TLR5 TLR7 TLR9 TM4SF5 TM7SF2 TMED7 TMED7-TICAM2 TMEFF2 TMEM106B TMEM97 TMPRSS13 TMPRSS4 TMSB10 TNC TNF TNFAIP1 TNFAIP8 TNFRSF10B TNFRSF10D TNFRSF11A TNFRSF11B TNFRSF12A
TNFRSF1B TNFSF10 TNFSF11 TNK2 TNKS TNNC1 TNS1 TOP1 TOP2A TOP2B TOPORS TP53 TP53AIP1 TP53BP1 TP53I3 TP63 TP73 TPO TPPP2 TPX2 TRAP1 TRAT1 TRBV20OR9-2 TREM1 TRIB2
TRIM16L TRIM24 TRIM28 TRIM36 TRIM37 TRIM4 TRIM46 TRIM47 TRIM54 TRIM59 TRIM66 TRIM67 TRIM9 TRPC1 TSC1 TSHZ1 TSN TSPAN14 TSPO TTF1 TUBA3C TUBA3D TUBA4A TUBA4B TUBB3
TUBB4B TUG1 TUSC2 TWIST1 TWSG1 TXN TXNRD1 TXNRD2 TYMP TYMS TYR UACA UBB UBC UBE2C UBE2I UBE2N UCA1 UCHL1 UCN UCN3 UCP2 UGT1A UGT1A1 UGT1A7
UGT1A9 UHRF1 UHRF2 UIMC1 ULK1 UMPS UQCRFS1 URGCP USF1 USP1 USP14 USP22 USP25 USP28 USP7 USP8 USP9X UTRN UVRAG VAV2 VCAM1 VCP VDAC1 VDR VEGFA
VEGFB VEGFC VEGFD VHL VIM VIP VPS51 VSIG4 VSNL1 VTCN1 VTN WEE1 WIF1 WLS WNK1 WNT1 WNT3 WNT5A WNT7A WRAP53 WT1 WWOX WWTR1 XAB2 XAF1
XBP1 XIAP XIST XK XKR6 XPA XPC XPO1 XPO5 XPR1 XRCC1 XRCC2 XRCC3 XRCC4 XRCC5 XRCC6 XXYLT1 YAP1 YBX1 YEATS2 YEATS4 YPEL1 YPEL5 YWHAE YWHAZ
YY1AP1 ZBTB16 ZBTB20 ZBTB7A ZDHHC5 ZEB1 ZEB2 ZFX ZHX2 ZMYND10 ZNF197 ZNF398 ZNF654 ZNF677 ZNRD2 ZYG11A ZYX
